# Alexander disease type I

Organism: Homo sapiens
Source: Orphanet rare diseases and associated genes

An astrogliopathy and the most severe and common form of Alexander disease (AxD), presenting before the age of 4 and characterized by seizures, megalencephaly and developmental delay with progressive deterioration.

Associated genes (1):
- GFAP (glial fibrillary acidic protein): disease-causing germline mutation(s) (gain of function), PMID:20301351

Identifier: ORPHA:363717
Parent terms: is a Alexander disease
